GO0045859 regulation of protein kinase activity
Mus musculus, miEAA, miRWalk GO mature

microRNAs (14):
mmu-mir-100, mmu-miR-124-3p, mmu-miR-133a-3p, mmu-miR-136-5p, mmu-miR-15a-5p, mmu-miR-19b-3p, mmu-miR-1a-3p, mmu-miR-223-3p, mmu-miR-301b-3p, mmu-miR-324-3p, mmu-miR-340-5p, mmu-miR-362-5p, mmu-miR-425-5p, mmu-miR-9-5p
